# blastocyst formation (GO:0001825)

Organism: Mus musculus
Source: miEAA, GO Annotations indirect mature

microRNAs (58):
- mmu-let-7b-5p
- mmu-miR-1195
- mmu-miR-124-3p
- mmu-miR-125a-5p
- mmu-miR-136-5p
- mmu-miR-139-5p
- mmu-miR-149-5p
- mmu-miR-15a-5p
- mmu-miR-17-5p
- mmu-miR-181a-5p
- mmu-miR-181b-5p
- mmu-miR-182-3p
- mmu-miR-1896
- mmu-miR-190a-5p
- mmu-miR-191-5p
- mmu-miR-1946a
- mmu-miR-1971
- mmu-miR-1981-5p
- mmu-miR-19b-3p
- mmu-miR-24-3p
- mmu-miR-26a-5p
- mmu-miR-297a-5p
- mmu-miR-3064-5p
- mmu-miR-3071-5p
- mmu-miR-3082-5p
- mmu-miR-3085-3p
- mmu-miR-3087-3p
- mmu-miR-3089-5p
- mmu-miR-3102-5p
- mmu-miR-3110-5p
- mmu-miR-3113-5p
- mmu-miR-323-5p
- mmu-miR-324-3p
- mmu-miR-340-5p
- mmu-miR-344g-3p
- mmu-miR-3470b
- mmu-miR-3473d
- mmu-miR-362-5p
- mmu-miR-375-3p
- mmu-miR-425-5p
- mmu-miR-466g
- mmu-miR-466q
- mmu-miR-503-5p
- mmu-miR-5106
- mmu-miR-5119
- mmu-miR-5125
- mmu-miR-5135
- mmu-miR-541-5p
- mmu-miR-546
- mmu-miR-665-3p
- mmu-miR-674-5p
- mmu-miR-758-3p
- mmu-miR-759
- mmu-miR-760-3p
- mmu-miR-764-5p
- mmu-miR-7b-5p
- mmu-miR-804
- mmu-miR-9-5p
